zinc ion sensor activity
Candida parapsilosis CDC317, Gene Ontology annotations

Binding to and responding, e.g. by conformational change, to changes in the cellular level of zinc.

Identifier: GO:0106219
Parent terms: is a metal ion sensor activity
Aspect: molecular function
Evidence codes: IEA electronic annotation

Genes annotated directly (1):
- CPAR2_804250 (alkaline phosphatase): enables, IEA
